Inflammasomes
Rattus norvegicus, Reactome, Enrichment Map gene sets

Identifier: 10185735
Note: members projected from human orthologs

Genes (13):
- Aim2 (absent in melanoma 2)
- Bcl2l1 (Bcl2-like 1)
- Hsp90ab1 (heat shock protein 90 alpha family class B member 1)
- Mefv (MEFV innate immunity regulator, pyrin)
- Nlrp1a (NLR family, pyrin domain containing 1A)
- Nlrp3 (NLR family, pyrin domain containing 3)
- P2rx7 (purinergic receptor P2X 7)
- Panx1 (Pannexin 1)
- Pstpip1 (proline-serine-threonine phosphatase-interacting protein 1)
- Pycard (PYD and CARD domain containing)
- Sugt1 (SGT1 assembly cochaperone of MIS12 kinetochore complex)
- Txn1 (thioredoxin 1)
- Txnip (thioredoxin interacting protein)
